Jun (Jun proto-oncogene, AP-1 transcription factor subunit)
Mus musculus, TransmiR v3, literature

Activated microRNAs (2):
- mmu-mir-21: marrow-derived mesenchymal stem cells, ChIP, Luciferase reporter assay; PMID 32314840, 25898844
- mmu-mir-378: PMID 24675662, 25142877

Repressed microRNAs (1):
- mmu-mir-1: PMID 26619121

microRNAs reported both ways (1):
- mmu-mir-206: PMID 19721712, 26619121
